Organism: Mus musculus
Source: Enrichr library Allen Brain Atlas
Set type: genes expressed above or below the brain average in a brain structure
Resource: http://www.brain-map.org/

Up-regulated or higher (301):
Abca13, Abcb10, Abcc4, Acaa2, Acacb, Acadsb, Ace, Acer2, Adam2, Adamts16, Adap2, Adgra3, Adgrf3, Agtr2, Aldh2, Ambn, Ankrd22, Ankrd53, Ankrd60, Anks1, Anxa9, Appl2, Aqp1, Arfip1, Arhgef19,
Armc7, Asb17, Aste1, Astn2, Atad2b, Atf1, B9d1, Bahcc1, Baz2b, Bbs10, Bnc2, Brs3, C14ORF39, C17ORF97, C1ORF158, C1ORF192, C1ORF228, C2ORF82, C5ar1, C9ORF50, Ca7, Ca9, Card9, Ccdc121, Ccdc14,
Ccdc146, Ccl20, Ccr7, Cd300c, Cd37, Cdh15, Cdh19, Cdh3, Cdkn2aip, Cep192, Cep295nl, Cfap263, Cfap65, Cfd, Chd7, Chn2, Cldn2, Clec14a, Clic3, Cnot2, Ccr4, Cog7, Col18a1, Col4a5, Col8a2,
Coro2a, Cox4i2, Crybb2, Ctnna1, Ctsc, Cwf19l2, Dbi, Dcst1, Dipk1c, Dmc1, Dnaaf19, Dnajc19, Dnajc3, Dnlz, Dnm3, Dock7, Dpy19l2, Dpy19l4, DUSP13, Dynlt4, Eci2, Efs, Elovl7, Emx2, Eogt,
Erbb3, Esam, Esrrb, Esrrg, F13a1, F2rl3, F5, F9, Fads1, Fam111a, Fam180a, Fam185a, Fap, Fbxl13, Fbxw10, Fbxw8, Fhad1, Fndc8, Foxd4, Foxf1, Fzd4, Garin1b, Gen1, Gfer, Gltpd2,
Glud1, Gm2a, Gna14, Gng13, Gng5, Gp1ba, Gpr119, Gprc5c, Gpx7, Grid2, Grin2c, Guca2a, Hbp1, Hccs, Helq, Hibch, Higd1b, Hinfp, Hmgxb4, Il2ra, Inmt, Ino80c, Iqcf5, Irf1, Itgb2,
Itgb3bp, Itih5, Jpt2, Kazald1, Kera, Kif9, Kirrel1, Kl, Lama3, Lca5l, Ldaf1, LOC100507656, LOC101928991, Lpo, Lrfn4, Lrp10, Lrp2bp, Lrp5, Lrrc1, Lrrc10b, Lrrc18, Lrrc8a, Ly6d, Lypd4, Mad2l1bp,
Mapk1ip1l, Mfrp, Mmp20, Mob1b, Mpp7, Myo1a, Myo7a, Myom2, Naalad2, Ndufs6, Nedd1, Neu4, Neurod1, Nid2, Nkain4, Nr0b1, Nr0b2, Nup153, Nup37, Olfml1, Or1m1, OR4C45, P2ry1, Pals1, Pbx1,
Pbxip1, Pcdhgb7, Pcf11, Pck1, Pcnx3, Pcolce, Pcolce2, Pdia4, Pear1, Pgm3, Phpt1, Pla2g12a, Plcd4, Pon3, Pou4f2, Prelp, Pkd2, Prox2, Prpf4, Prps2, Prr15, Ptgfr, Ptprc, R3hdml, Rac2,
Rassf9, Rbak, Rfc2, Rftn2, Rilp, Rpusd4, Rxfp2, S100a1, S100a8, Saxo2, Saxo6, Sdr9c7, Sema3b, SERHL2, Serpina9, Serpini2, Wbp4, Slc10a1, Slc22a4, Slc24a5, Slc25a13, Slc2a5, Slc31a1, Slc40a1, Slc4a5,
Snx22, Sorbs3, Spem1, Spg11, Sprr3, Steap1, Steap4, Stk17b, Stk24, Stk36, Syne2, Sypl1, Taf5, Taf7l, TAS2R40, Tbc1d9, Tead1, Tekt1, Tifa, Tlr7, Tmc7, Tmem186, Tmem72, Trim14, Trim17,
Trpc7, Tsen15, Tsnaxip1, Ttc12, Ttr, Txn1, Ubxn10, Unc13d, Unc45b, Unc5cl, Vegfd, Wdr36, Wdr59, Wnt3, Yipf6, Zbbx, Zbtb44, Zcchc4, Zcwpw2, Zic2, ZNF175, ZNF274, ZNF449, ZNF454, ZNF558,
ZNF658

Down-regulated or lower (300):
Aarsd1 Dcc Actn2 Adcyap1 Akr1b10 Ano2 Ap2a2 Hap1 Arf6 Arhgdia Arl6 Armc5 Arpc1a Arpc3 Ascl1 Astn1 Atp6ap1 Atp8a1 Avil Avpr1a B3galnt1 Baiap3 Bcl11a Bdnf Bet1
Bex1 Bin1 Borcs5 Bpifb4 Brd8 C5ORF30 C6ORF62 Hpca Cacna1e Camk2a Cartpt Casd1 Cbln2 Ccne2 Cct6b Cd1d1 Cd5l Cd83 Cdc14a Cdh13 Cdk20 Cdo1 Cenpm Cep170 Cer1
Chac2 Chd3 Chfr Chmp2a Chrna5 Cish Clcc1 Cldn6 Cnga4 Cntln Cntnap3 Col25a1 Col6a2 Commd10 Copz2 Cpne7 Crabp2 Crhbp Cryl1 Cryz Cwc15 Cwh43 Cxcl2 Cyb561d2 Cyth2
D2hgdh Dapk1 Dapk2 Dcaf7 Ddx39b Dmwd Dnajc21 Doc2a Donson Dph3 Dpp10 Dsc2 Dusp7 Ebi3 Eef1b2 Eif2b2 Eif3h Enc1 Enpp3 Epn2 Erc2 Ercc8 Erp44 Fam76a Fancl
Farp2 Fbxo25 Fbxw4 Fcgr2b Fga Flot2 Flrt3 Fosl1 Foxa1 Fxyd7 Fzd2 Galnt14 Gch1 Gfra3 Gjb3 Gng2 Gng4 Gpr4 Gps1 Grm7 Gtf2a2 Ngb Hbs1l Hdgfl2 Herc1
Hnrnpd Hpcal4 Hprt1 Htatip2 Htr1a Hyal1 Ica1l Iho1 Il1rapl1 Insl6 Itga11 Kat8 Kcna5 Kcnj2 Kcnq5 Kifc2 Krt17 Lct Lctl Ldb1 Lix1 Lmod3 LOC728392 Lox Lratd1
Lrrc40 Lrrc7 Lsm10 Ly6h Lypd6 Map2k4 Matk Mbl2 Mboat7 Mcfd2 Med7 Mid1 Miox Mospd3 Mrpl50 Mtif2 Mtmr6 Mttp Mycbp2 Mycbpap Myo3b Naca Nck2 Nedd8 Npdc1
Npy Npy1r Tec Nxph2 Ogfod1 Olfm2 Oprm1 OR13C8 OR2T8 Or51i2 Or6n1 P2ry10 Pcdh1 Pcdh19 Pcsk1 Pcyox1 Pde4b Pde8b Pdyn Peli1 Ppef2 Ppp1r14c Ppp1r9a Prkacb Prkag2
Prkar1b Prkar2b Prkg2 Prrc2b Psd Ptp4a3 Ptx3 Pum1 Rasgrp2 Rbbp9 REG1A Rfc4 Rhbdl1 Ripply3 Rnase9 Zfp36 Rnf151 Rnf180 Sag Rpf2 Rpl30 Rpl3l Rps21 Rps23 Rps25
Rps3 Rxfp3 Scn2a Scn3b Sdf4 Sema4f Senp7 Set Sfxn2 Sgsm2 Sh3yl1 Sim2 Slc24a3 Slc26a5 Slc33a2 Slc35a1 Slc44a3 Snapc2 Snu13 Snx3 Sox12 Spcs2 Spred3 Srebf2 Srsf11
Srsf3 Sspn St6galnac5 Stx1a Susd2 Syce1 Synpr Syt5 Tab2 Tacr3 Tafa5 Tdrkh Tent5b Tfap2c Thnsl2 Thsd4 Thumpd1 Timp2 Tlr9 Tmeff2 Tmem179 Tmem79 Tnfsf13 Tnfsf15 Trhde
Trim2 Trim27 Tro Txndc12 Txndc17 Ube2k Ugt2b5 Unc13a Usp11 Usp30 Utp18 Vgf Vip Vkorc1 Vps11 Vwa5a Wfdc5 Wnt8a Wrnip1 Yipf5 Zcchc18 Zdbf2 Zdhhc2 Zmym3 ZNF384

Set: parvicellular part of Lat
